CAMSAP3 (Homo sapiens): relations recorded in curated interaction databases

CAMSAP3 interacts with AKAP1 (BioGRID) [PMID 34079125]; AMOT (BioGRID) [PMID 34079125]; ANKFY1 (IntAct/BioGRID) [PMID 26496610]; APPL1 (BioGRID) [PMID 35271311]; ARHGAP23 (BioGRID) [PMID 32203420]; ARHGAP36 (IntAct/BioGRID) [PMID 32203420]; ARHGAP4 (BioGRID) [PMID 32203420]; ARL8B (BioGRID) [PMID 35271311]; ATXN3 (IntAct/BioGRID) [PMID 26496610]; BAP1 (BioGRID) [PMID 35446349]; BBS7 (IntAct/BioGRID) [PMID 28514442, 33961781]; BORCS6 (BioGRID) [PMID 34079125]; CAMSAP2 (BioGRID) [PMID 34079125]; CCND1 (BioGRID) [PMID 21654808]; CCNF (BioGRID) [PMID 33729478]; CDCA5 (BioGRID) [PMID 31010829]; CEP128 (IntAct/BioGRID) [PMID 26638075]; CEP135 (BioGRID) [PMID 34079125]; CEP162 (IntAct/BioGRID) [PMID 26638075]; CNTRL (IntAct/BioGRID) [PMID 26638075]; DCAF7 (IntAct/BioGRID) [PMID 27173435]; DCTN1 (BioGRID) [PMID 34079125]; DHX15 (IntAct/BioGRID) [PMID 32296183]; DOCK9 (BioGRID) [PMID 32203420]; EID1 (BioGRID) [PMID 26631746].
CAMSAP3 interacts with ENTR1 (BioGRID) [PMID 29395067]; ESR1 (IntAct/BioGRID) [PMID 31527615, 33731348]; ESR2 (BioGRID) [PMID 29509190]; FSD2 (IntAct/BioGRID) [PMID 32296183]; FTL (BioGRID) [PMID 33961781]; GSK3B (IntAct/BioGRID) [PMID 21900206]; H3C1 (BioGRID) [PMID 26527279]; H3C10 (BioGRID) [PMID 26527279]; H3C11 (BioGRID) [PMID 26527279]; H3C12 (BioGRID) [PMID 26527279]; H3C2 (BioGRID) [PMID 26527279]; H3C3 (BioGRID) [PMID 26527279]; H3C4 (BioGRID) [PMID 26527279]; H3C6 (BioGRID) [PMID 26527279]; H3C7 (BioGRID) [PMID 26527279]; H3C8 (BioGRID) [PMID 26527279]; HAPSTR1 (BioGRID) [PMID 35776542]; HDAC1 (BioGRID) [PMID 34709266]; HNRNPCL2 (BioGRID) [PMID 33961781]; HNRNPL (BioGRID) [PMID 28611215]; HSF2BP (IntAct/BioGRID) [PMID 32296183]; ING1 (BioGRID) [PMID 33961781]; KATNA1 (BioGRID) [PMID 29395789]; KATNB1 (BioGRID) [PMID 29395789]; KDM1A (BioGRID) [PMID 34709266].
CAMSAP3 interacts with KIF2A (BioGRID) [PMID 34079125]; KRT19 (BioGRID) [PMID 34079125]; KRT8 (BioGRID) [PMID 34079125]; LRP8 (IntAct/BioGRID) [PMID 26496610]; LZTS2 (BioGRID) [PMID 29395067]; MAGEA9 (BioGRID) [PMID 33961781]; MAGEA9B (BioGRID) [PMID 33961781]; MAGOH (BioGRID) [PMID 23084401]; MAP2K1 (IntAct/BioGRID) [PMID 31980649]; MAPRE1 (BioGRID) [PMID 34079125]; MAPRE3 (BioGRID) [PMID 34079125]; MAPT (IntAct) [PMID 35063084]; MAU2 (BioGRID) [PMID 31010829]; MEX3B (BioGRID) [PMID 29395067]; MIS12 (BioGRID) [PMID 35271311]; MTMR7 (BioGRID) [PMID 27432908]; NAF1 (IntAct/BioGRID) [PMID 26496610]; NCF2 (IntAct/BioGRID) [PMID 28514442, 33961781]; NDC80 (BioGRID) [PMID 34079125]; NEK4 (IntAct/BioGRID) [PMID 25798074]; NIN (BioGRID) [PMID 28718761]; NINL (IntAct/BioGRID) [PMID 26638075, 28718761]; NPM1 (IntAct/BioGRID) [PMID 30021884]; OFD1 (IntAct/BioGRID) [PMID 26638075]; PAGE4 (BioGRID) [PMID 32698014].
CAMSAP3 interacts with PCM1 (BioGRID) [PMID 34079125]; PDPK1 (IntAct/BioGRID) [PMID 31980649]; PEX14 (BioGRID) [PMID 34079125]; PIK3R2 (IntAct) [PMID 28169297]; PIPSL (BioGRID) [PMID 33961781]; PLEKHA4 (BioGRID) [PMID 31091453]; PLEKHA7 (IntAct) [PMID 19041755]; PLEKHG4B (BioGRID) [PMID 32203420]; PNMA2 (BioGRID) [PMID 33961781]; PPP1CA (IntAct/BioGRID) [PMID 19389623]; PPP1CC (BioGRID) [PMID 30344098]; PPP2CB (IntAct/BioGRID) [PMID 27880917]; PRKAR1A (IntAct/BioGRID) [PMID 31980649]; PRKCI (IntAct/BioGRID) [PMID 31980649]; PRKCZ (IntAct/BioGRID) [PMID 31980649]; PRMT1 (BioGRID) [PMID 34728620]; PRPH (BioGRID) [PMID 34079125]; PRPS2 (BioGRID) [PMID 33961781]; PTBP3 (IntAct) [PMID 22575643]; PTCH1 (BioGRID) [PMID 26885983]; RAB5A (IntAct/BioGRID) [PMID 31980649]; RARA (BioGRID) [PMID 30021884]; RC3H1 (BioGRID) [PMID 26170170]; RCOR1 (BioGRID) [PMID 34709266]; RET (BioGRID) [PMID 34079125].
CAMSAP3 interacts with RNF113A (BioGRID) [PMID 35819319]; RNF123 (BioGRID) [PMID 29676528]; S100A2 (BioGRID) [PMID 33961781]; SFN (IntAct/BioGRID) [PMID 36931259]; SNX27 (BioGRID) [PMID 34315543]; STK40 (BioGRID) [PMID 28089446]; SYNE3 (BioGRID) [PMID 34079125]; TCEAL4 (IntAct/BioGRID) [PMID 26496610]; TIPARP (BioGRID) [PMID 35439318]; TRAPPC11 (BioGRID) [PMID 35271311]; TRAPPC2 (BioGRID) [PMID 35271311]; TRAPPC2B (BioGRID) [PMID 35271311]; TRIM36 (BioGRID) [PMID 34079125]; TUBA4A (BioGRID) [PMID 34079125]; TUBB3 (HPRD) [PMID 16169070]; TUBB4A (IntAct) [PMID 16169070]; TUBB4B (BioGRID) [PMID 35271311]; UBE2O (BioGRID) [PMID 36273042]; UFL1 (BioGRID) [PMID 32807901]; VIM (BioGRID) [PMID 34079125]; VPS11 (IntAct/BioGRID) [PMID 26496610]; VPS33B (BioGRID) [PMID 29778605]; WAPL (BioGRID) [PMID 31010829]; WHAMMP3 (BioGRID) [PMID 33961781]; WWC1 (IntAct) [PMID 28514442].
CAMSAP3 interacts with YWHAB (IntAct/BioGRID) [PMID 35271311, 36931259]; YWHAE (IntAct/BioGRID) [PMID 31980649, 35271311, 36931259]; YWHAG (IntAct/BioGRID) [PMID 35271311, 36931259]; YWHAH (IntAct/BioGRID) [PMID 35271311, 36931259]; YWHAQ (IntAct/BioGRID) [PMID 35271311, 36931259]; YWHAZ (BioGRID) [PMID 35271311, 36931259]; ZNRD2 (IntAct/BioGRID) [PMID 28514442, 33961781]; ZRANB1 (BioGRID) [PMID 35944360].